# cellular pigmentation

Organism: Rattus norvegicus
Source: Gene Ontology annotations
Aspect: biological process
Evidence codes: IBA biological aspect of ancestor; ISO sequence orthology

The deposition or aggregation of coloring matter in a cell.

Genes annotated directly (1):
- Pomc (proopiomelanocortin): involved in, IBA; ISO

Further genes annotated to more specific terms (42):
AABR07028902.1, Abcb6, Ankrd27, Ap1g1, Ap1m1, Ap3b1, Ap3d1, Apoe, Asip, Bace2, Bcl2, Bloc1s3, Bloc1s4, Bloc1s5, Bloc1s6, Cd63, Dctn1, Dctn2, Gpr143, Hps1, Hps4, Kif13a, Lyst, Map2k1, Mlph,
Mreg, Myo5a, Myo7a, Oca2, Opn3, Pikfyve, Pmel, Rab11a, Rab11b, Rab17, Rab1a, Rab27a, Rab38, Shroom2, Tyrp1, Vps33a, Vps33b

Identifier: GO:0033059
Parent terms: is a cellular process; is a pigmentation
Child terms with annotated genes: cellular pigment accumulation (10); pigment granule organization (20); pigment granule localization (20)
